MP_ABNORMAL_SARCOMERE_MORPHOLOGY
Mus musculus, MSigDB 2026.2.Mm, Mammalian Phenotype Ontology

any structural anomaly in the segment of a myofibril between two Z lines comprised of multi-protein complexes composed of three different filament systems; these systems work together to contract and relax muscle

Exact source: MP:0004090

Members (81):
3425401B19Rik, Acta1, Actc1, Actn2, Akap13, Anxa11, Bag3, Bcar1, Bin1, Cacna1s, Calr, Cap2, Capn3, Casq1, Casz1, Cfl2, Chchd10, Chd4, Cisd2, Cisd3, Col13a1, Cxadr, Daam1, Des, Dhtkd1,
Dmpk, Dnajb4, Dst, Epg5, Flnc, Gaa, Gmppa, Gt(ROSA)26Sor, Hdac2, Hey2, Hspb7, Hspb8, Itpa, Kalrn, Klhl31, Klhl40, Ldb3, Lmna, Lmod2, Lmod3, Mapt, Med30, Mir208a, Mtm1, Mybpc1,
Mybpc3, Myh11, Myl2, Mymx, Myo18a, Mypn, Neb, Nebl, Opa1, Pdlim5, Plpp7, Ppp2r5c, R3hdml, Rangrf, Rbm20, Ryr1, Slc8a1, Smarcd3, Stac3, Styxl2, Synm, Tcap, Tmod1, Tnni3, Tnnt2,
Trim54, Ttn, Vcp, Vegfa, Xirp1, Zdhhc16
